microRNA set: ATP hydrolysis coupled transmembrane transport
Species: Homo sapiens
Database: miEAA, miRPathDB GO Biological process mature

microRNAs (3):
- hsa-miR-1-3p
- hsa-miR-100-5p
- hsa-miR-5003-5p
